Organism: Rattus norvegicus
Source: Alliance of Genome Resources disease annotations
Further genes annotated only to more specific terms: 2303
Evidence codes: IEA electronic annotation

Associated genes (84):
- Acp2 (acid phosphatase 2, lysosomal): implicated via orthology, IEA based on ACP2 (Hsa)
- Adipoq (adiponectin, C1Q and collagen domain containing): implicated via orthology, IEA based on ADIPOQ (Hsa)
- Afp (alpha-fetoprotein): implicated via orthology, IEA based on AFP (Hsa)
- Apoa1 (apolipoprotein A1): marker via orthology, IEA based on APOA1 (Hsa)
- Bche (butyrylcholinesterase): implicated via orthology, IEA based on BCHE (Hsa)
- Ca5a (carbonic anhydrase 5A): implicated via orthology, IEA based on CA5A (Hsa)
- Calr (calreticulin): implicated via orthology, IEA based on CALR (Hsa)
- Ces1a (carboxylesterase 1A): implicated via orthology, IEA based on CES1 (Hsa)
- Ces1c (carboxylesterase 1C): implicated via orthology, IEA based on CES1 (Hsa)
- Ces1d (carboxylesterase 1D): implicated via orthology, IEA based on CES1 (Hsa)
- Ces1f (carboxylesterase 1F): implicated via orthology, IEA based on CES1 (Hsa)
- Cesl1 (carboxylesterase-like 1): implicated via orthology, IEA based on CES1 (Hsa)
- Chit1 (chitinase 1): implicated via orthology, IEA based on CHIT1 (Hsa)
- Cst3 (cystatin C): implicated via orthology, IEA based on CST3 (Hsa)
- Cyp2b1 (cytochrome P450, family 2, subfamily b, polypeptide 1): implicated via orthology, IEA based on CYP2B6 (Hsa)
- Cyp2b12 (cytochrome P450, family 2, subfamily b, polypeptide 12): implicated via orthology, IEA based on CYP2B6 (Hsa)
- Cyp2b14 (cytochrome P450, family 2, subfamily b, polypeptide 14): implicated via orthology, IEA based on CYP2B6 (Hsa)
- Cyp2b15 (cytochrome P450, family 2, subfamily b, polypeptide 15): implicated via orthology, IEA based on CYP2B6 (Hsa)
- Cyp2b2 (cytochrome P450, family 2, subfamily b, polypeptide 2): implicated via orthology, IEA based on CYP2B6 (Hsa)
- Cyp2b21 (cytochrome P450, family 2, subfamily b, polypeptide 21): implicated via orthology, IEA based on CYP2B6 (Hsa)
- Cyp2b3 (cytochrome P450, family 2, subfamily b, polypeptide 3): implicated via orthology, IEA based on CYP2B6 (Hsa)
- Cyp2c24 (cytochrome P450, family 2, subfamily c, polypeptide 24): implicated via orthology, IEA based on CYP2C19 (Hsa)
- Cyp2c55 (cytochrome P450, family 2, subfamily c, polypeptide 55): implicated via orthology, IEA based on CYP2C19 (Hsa)
- Cyp2c6 (cytochrome P450, family 2, subfamily C, polypeptide 6): implicated via orthology, IEA based on CYP2C19 (Hsa)
- Cyp2c66 (cytochrome P450, family 2, subfamily c, polypeptide 66): implicated via orthology, IEA based on CYP2C19 (Hsa)
- Cyp2d2 (cytochrome P450, family 2, subfamily d, polypeptide 2): implicated via orthology, IEA based on CYP2D6 (Hsa)
- Cyp2d3 (cytochrome P450, family 2, subfamily d, polypeptide 3): implicated via orthology, IEA based on CYP2D6 (Hsa)
- Cyp2d4 (cytochrome P450, family 2, subfamily d, polypeptide 4): implicated via orthology, IEA based on CYP2D6 (Hsa)
- Cyp2d5 (cytochrome P450, family 2, subfamily d, polypeptide 5): implicated via orthology, IEA based on CYP2D6 (Hsa)
- Ddc (dopa decarboxylase): implicated via orthology, IEA based on DDC (Hsa)
- F10 (coagulation factor X): marker via orthology, IEA based on F10 (Hsa)
- F2 (coagulation factor II, thrombin): marker via orthology, IEA based on F2 (Hsa)
- Fdft1 (farnesyl diphosphate farnesyl transferase 1): implicated via orthology, IEA based on FDFT1 (Hsa)
- Fga (fibrinogen alpha chain): implicated via orthology, IEA based on FGA (Hsa)
- Fmo3 (flavin containing dimethylaniline monoxygenase 3): implicated via orthology, IEA based on FMO3 (Hsa)
- Fut4-ps1 (fucosyltransferase 4, pseudogene 1): implicated via orthology, IEA based on FUT6 (Hsa)
- Gphn (gephyrin): implicated via orthology, IEA based on GPHN (Hsa)
- Gsn (gelsolin): implicated via orthology, IEA based on GSN (Hsa)
- Hadh (hydroxyacyl-CoA dehydrogenase): implicated via orthology, IEA based on HADH (Hsa)
- Hagh (hydroxyacyl glutathione hydrolase): implicated via orthology, IEA based on HAGH (Hsa)
- Hsd11b2 (hydroxysteroid 11-beta dehydrogenase 2): implicated via orthology, IEA based on HSD11B2 (Hsa)
- Itpa (inosine triphosphatase): implicated via orthology, IEA based on ITPA (Hsa)
- Kcnj16 (potassium inwardly-rectifying channel, subfamily J, member 16): implicated via orthology, IEA based on KCNJ16 (Hsa)
- Klk1 (kallikrein 1): implicated via orthology, IEA based on KLK1 (Hsa)
- Klk1b3 (kallikrein 1-related peptidase B3): implicated via orthology, IEA based on KLK1 (Hsa)
- Klk1c10 (kallikrein 1-related peptidase C10): implicated via orthology, IEA based on KLK1 (Hsa)
- Klk1c12 (kallikrein 1-related peptidase C12): implicated via orthology, IEA based on KLK1 (Hsa)
- Klk1c2 (kallikrein 1-related peptidase C2): implicated via orthology, IEA based on KLK1 (Hsa)
- Klk1c3 (kallikrein 1-related peptidase C3): implicated via orthology, IEA based on KLK1 (Hsa)
- Klk1c4 (kallikrein 1-related peptidase C4): implicated via orthology, IEA based on KLK1 (Hsa)
- Klk1c6 (kallikrein 1-related peptidase C6): implicated via orthology, IEA based on KLK1 (Hsa)
- Klk1c8 (kallikrein 1-related peptidase C8): implicated via orthology, IEA based on KLK1 (Hsa)
- Klk1c9 (kallikrein 1-related peptidase C9): implicated via orthology, IEA based on KLK1 (Hsa)
- Ldhb (lactate dehydrogenase B): implicated via orthology, IEA based on LDHB (Hsa)
- Ldhd (lactate dehydrogenase D): implicated via orthology, IEA based on LDHD (Hsa)
- Lepr (leptin receptor): implicated via orthology, IEA based on LEPR (Hsa)
- Lig1 (DNA ligase 1): implicated via orthology, IEA based on LIG1 (Hsa)
- LOC103691092 (cytochrome P450 2B9-like): implicated via orthology, IEA based on CYP2B6 (Hsa)
- Ltc4s (leukotriene C4 synthase): implicated via orthology, IEA based on LTC4S (Hsa)
- Lyc2 (lysozyme C type 2): implicated via orthology, IEA based on LYZ (Hsa)
- Lyset (lysosomal enzyme trafficking factor): implicated via orthology, IEA based on LYSET (Hsa)
- Lyz2 (lysozyme 2): implicated via orthology, IEA based on LYZ (Hsa)
- Mc2r (melanocortin 2 receptor): implicated via orthology, IEA based on MC2R (Hsa)
- Mlycd (malonyl-CoA decarboxylase): implicated via orthology, IEA based on MLYCD (Hsa)
- Mmab (metabolism of cobalamin associated B): implicated via orthology, IEA based on MMAB (Hsa)
- Mpo (myeloperoxidase): implicated via orthology, IEA based on MPO (Hsa)
- Ndufs1 (NADH:ubiquinone oxidoreductase core subunit S1): implicated via orthology, IEA based on NDUFS1 (Hsa)
- Ndufs2 (NADH:ubiquinone oxidoreductase core subunit S2): implicated via orthology, IEA based on NDUFS2 (Hsa)
- Nr3c1 (nuclear receptor subfamily 3, group C, member 1): implicated via orthology, IEA based on NR3C1 (Hsa)
- Phykpl (5-phosphohydroxy-L-lysine phospho-lyase): implicated via orthology, IEA based on PHYKPL (Hsa)
- RGD1306474 (similar to RIKEN cDNA 9530003J23): implicated via orthology, IEA based on LYZ (Hsa)
- Shpk (sedoheptulokinase): implicated via orthology, IEA based on SHPK (Hsa)
- Slc13a3 (solute carrier family 13 member 3): implicated via orthology, IEA based on SLC13A3 (Hsa)
- Slc16a1 (solute carrier family 16 member 1): implicated via orthology, IEA based on SLC16A1 (Hsa)
- Slc22a5 (solute carrier family 22 member 5): implicated via orthology, IEA based on SLC22A5 (Hsa)
- Slc25a19 (solute carrier family 25 member 19): implicated via orthology, IEA based on SLC25A19 (Hsa)
- Slc28a1 (solute carrier family 28 member 1): implicated via orthology, IEA based on SLC28A1 (Hsa)
- Sqor (sulfide quinone oxidoreductase): implicated via orthology, IEA based on SQOR (Hsa)
- Suox (sulfite oxidase): implicated via orthology, IEA based on SUOX (Hsa)
- Tbx19 (T-box transcription factor 19): implicated via orthology, IEA based on TBX19 (Hsa)
- Tpk1 (thiamin pyrophosphokinase 1): implicated via orthology, IEA based on TPK1 (Hsa)
- Ttr (transthyretin): implicated via orthology, IEA based on TTR (Hsa)
- Uqcrb (ubiquinol-cytochrome c reductase binding protein): implicated via orthology, IEA based on UQCRB (Hsa)
- Uqcrbl2 (ubiquinol-cytochrome c reductase binding protein like 2): implicated via orthology, IEA based on UQCRB (Hsa)

Disease: inherited metabolic disorder
A disease of metabolism that is characterized by enzyme deficiency or accumulation of enzymes or toxins which interfere with normal function due to inherited enzyme abnormality.
Identifier: DOID:655
Synonyms: Inborn Errors of Metabolism; inborn metabolism disorder; Inborn Metabolism Error; metabolic hereditary disorder; metabolism, inborn errors
Parent terms: is a disease of metabolism; is a genetic disease
Child terms with annotated genes: aceruloplasminemia (1); vitamin metabolic disorder (23); pyrimidine metabolic disorder (3); congenital nonspherocytic hemolytic anemia 4 (1); congenital nonspherocytic hemolytic anemia 5 (1); congenital secretory chloride diarrhea 1 (1); familial hypocalciuric hypercalcemia (3); congenital secretory sodium diarrhea 3 (1); infantile hypercalcemia 2 (1); infantile hypercalcemia 1 (1); hyposulfatemia with skeletal dysplasia (1); poor metabolism of thiopurines (2); trimethylaminuria (1); warfarin resistance (5); warfarin sensitivity (2); immunoglobulin light chain amyloidosis (4); aromatase excess syndrome (1); dopamine beta-hydroxylase deficiency (4); type 1 diabetes mellitus 2 (4); hyperphosphatemic familial tumoral calcinosis (4); sepiapterin reductase deficiency (2); congenital leptin deficiency (1); isolated elevated serum creatine phosphokinase levels (2); isolated hyperchlorhidrosis (1); overhydrated hereditary stomatocytosis (1); Gordon Holmes syndrome (3); Greenberg dysplasia (1); familial erythrocytosis 8 (1); enterokinase deficiency (1); immunodeficiency 43 (1); porphyria (21); plasma protein metabolism disease (27); bilirubin metabolic disorder (54); carbohydrate metabolic disorder (1369); lipid metabolism disorder (550); lysosomal storage disease (377); progeria (16); renal tubular transport disease (85); purine-pyrimidine metabolic disorder (36); mitochondrial metabolism disease (331); metal metabolism disorder (73); N Acetyltransferase Deficiency (4); Familial Amyloidosis (18); Hereditary Hyperbilirubinemia (6); Metabolic Brain Diseases, Inborn (243); Amino Acid Transport Disorders, Inborn (3); peroxisomal disease (48); cerebral amyloid angiopathy (9); amino acid metabolic disorder (246)
